Organism: Rattus norvegicus
Source: Rat Genome Database disease ontology annotations
Evidence codes: ISO sequence orthology

Genes annotated directly (1):
- Hexb (hexosaminidase subunit beta): ISO from ClinVar PMID:18758829

Disease: Sandhoff Disease, Infantile Type
Identifier: DOID:9003926
Synonyms: Infantile Sandhoff Disease
Parent terms: is a Sandhoff disease
